Organism: Candida albicans SC5314
Source: Gene Ontology annotations
Aspect: molecular function
Evidence codes: IEA electronic annotation

Genes annotated directly (3):
- CAALFM_C205840WA: enables, IEA
- CAALFM_C400690CA (uncharacterized protein): enables, IEA
- CAALFM_C400490WA (uncharacterized protein): enables, IEA

GO term: 2-(3-amino-3-carboxypropyl)histidine synthase activity
Catalysis of the reaction S-adenosyl-L-methionine + L-histidine-[translation elongation factor 2] = S-methyl-5-thioadenosine + 2-[(3S)-3-amino-3-carboxypropyl]-L-histidine-[translation elongation factor 2].
Identifier: GO:0090560
Parent terms: is a transferase activity, transferring alkyl or aryl (other than methyl) groups
